Organism: Homo sapiens
Source: Probes & Drugs

Targets (17):
- HTR3A (5-hydroxytryptamine receptor 3A): biochemical pActivity 6.2
- HTR5A (5-hydroxytryptamine receptor 5A): biochemical pActivity 6.2
- HTR2A (5-hydroxytryptamine receptor 2A): biochemical pActivity 6.2
- HTR7 (5-hydroxytryptamine receptor 7): biochemical pActivity 6.94
- SLC6A4 (solute carrier family 6 member 4): biochemical pActivity 7.27
- HTR4 (5-hydroxytryptamine receptor 4): biochemical pActivity 6.2
- HTR2B (5-hydroxytryptamine receptor 2B): biochemical pActivity 6.2
- SLC6A2 (solute carrier family 6 member 2): biochemical pActivity 6.33
- HTR5BP (5-hydroxytryptamine receptor 5B, pseudogene): biochemical pActivity 6.2
- HTR2C (5-hydroxytryptamine receptor 2C): biochemical pActivity 6.2
- SLC6A3 (solute carrier family 6 member 3): biochemical pActivity 6.95
- HTR1A (5-hydroxytryptamine receptor 1A): biochemical pActivity 6.2
- HTR1F (5-hydroxytryptamine receptor 1F): biochemical pActivity 6.2
- HTR1D (5-hydroxytryptamine receptor 1D): biochemical pActivity 6.2
- HTR6 (5-hydroxytryptamine receptor 6): biochemical pActivity 6.2
- HTR3B (5-hydroxytryptamine receptor 3B): biochemical pActivity 6.2
- HTR1B (5-hydroxytryptamine receptor 1B): biochemical pActivity 6.2

Compound: PD242179
